Gefitinib
Homo sapiens, DSigDB

Evidence: approved drug, PubChem bioassay activity

Targets (78):
- STK17B (serine/threonine kinase 17b): Kd 3.8 uM; Kd 6.5 uM
- ERBB2 (erb-b2 receptor tyrosine kinase 2): IC50 0.28 uM; IC50 0.343 uM; IC50 0.599 uM; Kd 1.1 uM
- CHEK2 (checkpoint kinase 2): Kd 0.8 uM
- NFE2L2 (NFE2 like bZIP transcription factor 2): Ratio Potency (uM) 4.73043 uM
- SLK (STE20 like kinase): Kd 0.92 uM; Kd 1.1 uM
- FRK (fyn related Src family tyrosine kinase): Kd 2.0 uM
- LYN (LYN proto-oncogene, Src family tyrosine kinase): Kd 0.99 uM
- MINK1 (misshapen like kinase 1): Kd 1.8 uM
- STK10 (serine/threonine kinase 10): Kd 0.47 uM; Kd 0.87 uM
- CIT (citron rho-interacting serine/threonine kinase): Kd 1.3 uM
- RPS6KA4 (ribosomal protein S6 kinase A4): Kd 1.2 uM
- ABL1 (ABL proto-oncogene 1, non-receptor tyrosine kinase): Kd 0.23 uM; Kd 0.36 uM; Kd 0.4 uM; Kd 0.46 uM
- STK36 (serine/threonine kinase 36): Kd 5.7 uM
- SRC (SRC proto-oncogene, non-receptor tyrosine kinase): Kd 3.8 uM; Kd 5.0 uM
- KDR (kinase insert domain receptor): IC50 14.8 uM
- PHKG1 (phosphorylase kinase catalytic subunit gamma 1): Kd 3.7 uM
- TXK (TXK tyrosine kinase): Kd 6.0 uM
- RIPK2 (receptor interacting serine/threonine kinase 2): Kd 0.53 uM; Kd 0.8 uM
- STK17A (serine/threonine kinase 17a): Kd 2.0 uM; Kd 2.9 uM
- DCLK3 (doublecortin like kinase 3): Kd 2.9 uM
- MAPK9 (mitogen-activated protein kinase 9): Kd 1.4 uM; Kd 1.7 uM
- IRAK1 (interleukin 1 receptor associated kinase 1): Kd 0.069 uM
- MYLK2 (myosin light chain kinase 2): Kd 1.9 uM
- PIP4K2C (phosphatidylinositol-5-phosphate 4-kinase type 2 gamma): Kd 7.5 uM
- MAP2K5 (mitogen-activated protein kinase kinase 5): Kd 0.6 uM
- PHKG2 (phosphorylase kinase catalytic subunit gamma 2): Kd 2.7 uM; Kd 6.4 uM
- ERBB4 (erb-b2 receptor tyrosine kinase 4): Kd 0.41 uM
- MAP3K3 (mitogen-activated protein kinase kinase kinase 3): Kd 2.1 uM
- SIK2 (salt inducible kinase 2): Kd 2.1 uM
- IRAK4 (interleukin 1 receptor associated kinase 4): Kd 0.54 uM
- CSNK1D (casein kinase 1 delta): Kd 3.2 uM
- EPHA8 (EPH receptor A8): Kd 1.8 uM
- ERBB3 (erb-b2 receptor tyrosine kinase 3): Kd 0.79 uM
- EPHB4 (EPH receptor B4): Kd 2.5 uM
- MAP3K2 (mitogen-activated protein kinase kinase kinase 2): Kd 3.3 uM
- PIM1 (Pim-1 proto-oncogene, serine/threonine kinase)
- ESR1 (estrogen receptor 1): Potency 16.9301 uM; Ratio Potency (uM) 16.9301 uM
- HCK (HCK proto-oncogene, Src family tyrosine kinase): Kd 4.4 uM
- MKNK1 (MAPK interacting serine/threonine kinase 1): Kd 0.29 uM
- FLT3 (fms related receptor tyrosine kinase 3): Kd 1.0 uM; Kd 1.1 uM; Kd 2.9 uM; Kd 3.0 uM
- MAPK4 (mitogen-activated protein kinase 4): Kd 3.1 uM
- MAP3K19 (mitogen-activated protein kinase kinase kinase 19): Kd 0.24 uM
- EPHA1 (EPH receptor A1): Kd 4.0 uM
- MAPT (microtubule associated protein tau): Potency 39.8107 uM
- MKNK2 (MAPK interacting serine/threonine kinase 2): Kd 0.36 uM; Kd 1.2 uM
- MAPK10 (mitogen-activated protein kinase 10): Kd 2.3 uM; Kd 3.2 uM
- IRAK3 (interleukin 1 receptor associated kinase 3): Kd 1.5 uM
- AHR (aryl hydrocarbon receptor): AhR Potency (uM) 7.21552 uM; Potency 14.9601 uM
- KIT (KIT proto-oncogene, receptor tyrosine kinase): Kd 1.8 uM; Kd 4.3 uM; Kd 5.5 uM
- DMPK (DM1 protein kinase): Kd 6.9 uM
- GMNN (geminin DNA replication inhibitor): Potency 29.8554 uM
- EPHB6 (EPH receptor B6): Kd 3.2 uM
- BLK (BLK proto-oncogene, Src family tyrosine kinase): Kd 1.2 uM
- AXL (AXL receptor tyrosine kinase): Kd 1.8 uM
- EPHA3 (EPH receptor A3): Kd 5.5 uM
- GAK (cyclin G associated kinase): Kd 0.007 uM; Kd 0.013 uM
- EPHA6 (EPH receptor A6): Kd 0.59 uM; Kd 1.4 uM
- LCK (LCK proto-oncogene, Src family tyrosine kinase): Kd 0.63 uM; Kd 1.1 uM
- LTK (leukocyte receptor tyrosine kinase): Kd 5.5 uM
- PRKD1 (protein kinase D1): Kd 3.5 uM
- TNIK (TRAF2 and NCK interacting kinase): Kd 6.9 uM
- DAPK3 (death associated protein kinase 3): Kd 5.7 uM
- EPHB1 (EPH receptor B1): Kd 1.3 uM; Kd 7.3 uM
- ABCG2 (ATP binding cassette subfamily G member 2 (JR blood group)): IC50 3.19 uM
- MAPK6 (mitogen-activated protein kinase 6): Kd 1.6 uM
- EGFR (epidermal growth factor receptor): IC50 0.0001 uM; Kd 0.00052 uM; Kd 0.00054 uM; Kd 0.00057 uM
- PIM3 (Pim-3 proto-oncogene, serine/threonine kinase): Kd 5.8 uM
- HIPK4 (homeodomain interacting protein kinase 4): Kd 0.31 uM
- FGR (FGR proto-oncogene, Src family tyrosine kinase): Kd 2.6 uM
- SBK1 (SH3 domain binding kinase 1): Kd 0.56 uM
- MET (MET proto-oncogene, receptor tyrosine kinase): Kd 3.5 uM
- YES1 (YES proto-oncogene 1, Src family tyrosine kinase): Potency 1.3734 uM; Potency 1.7291 uM
- EPHA5 (EPH receptor A5): Kd 1.5 uM
- CDK7 (cyclin dependent kinase 7): Kd 0.61 uM
- NUAK2 (NUAK family kinase 2): Kd 4.6 uM
- NLK (nemo like kinase): Kd 4.2 uM
- CSNK1E (casein kinase 1 epsilon): Kd 0.43 uM; Kd 2.0 uM
- ABL2 (ABL proto-oncogene 2, non-receptor tyrosine kinase): Kd 1.6 uM
